loss of viability upon G0 to G1 transition
Schizosaccharomyces pombe, PomBase single-locus phenotype annotations

A cell population phenotype in which a smaller than normal proportion of cells in the population remains viable upon exiting G0 phase.

Identifier: FYPO:0006660
Synonyms: loss of mitotic competence upon recovery from cell quiescence; loss of mitotic competence upon recovery from G0; loss of mitotic competence upon recovery from quiescence; loss of viability upon exit from cell quiescence; loss of viability upon exit from quiescence
Parent terms: is a loss of viability upon nitrogen starvation

Genes whose perturbation gives this phenotype (100):
- ago1 (argonaute): ago1delta (deletion, cell growth assay) PMID:27738016
- apq12 (nuclear membrane organization protein Apq12): apq12delta (deletion, cell growth assay) PMID:30116786
- are2 (acyl-coA-sterol acyltransferase Are2): are2delta (deletion, cell growth assay) PMID:30116786
- arp42 (SWI/SNF and RSC complex subunit Arp42): arp42delta (deletion, cell growth assay) PMID:30116786
- ash2 (Set1C complex and Lid2 complex subunit Ash2-trithorax family): ash2delta (deletion, cell growth assay) PMID:30116786
- asp1 (inositol hexakisphosphate kinase/inositol pyrophosphate synthase): asp1delta (deletion, cell growth assay) PMID:30116786
- atf1 (Atf-CREB family transcription factor Atf1): atf1delta (deletion, cell growth assay) PMID:11460168
- atg13 (autophagy-associated protein kinase regulatory subunit Atg13): atg13delta (deletion, cell growth assay) PMID:30116786
- atg14 (protein Atg14): atg14delta (deletion, cell growth assay) PMID:30116786
- atg1801 (WD repeat-containing protein Atg1801): atg1801delta (deletion, cell growth assay) PMID:30116786
- atg3 (autophagy-associated protein Atg3): atg3delta (deletion, cell growth assay) PMID:30116786
- atg5 (autophagy-associated protein Atg5): atg5delta (deletion, cell growth assay) PMID:30116786
- atg6 (beclin family protein): atg6delta (deletion, cell growth assay) PMID:30116786
- atg7 (activating enzyme Atg7p): atg7delta (deletion, cell growth assay) PMID:30116786
- aut12 (autophagy associated protein Aut12): mon1delta (deletion, cell growth assay) PMID:30116786
- bro1 (vacuolar protein-sorting protein): bro1delta (deletion, cell growth assay) PMID:30116786
- cem1 (3-oxoacyl-): cem1-424 (amino_acid_mutation, Not assayed or wild type, cell growth assay) PMID:33823662
- cgs1 (cAMP-dependent protein kinase regulatory subunit Cgs1): cgs1delta (deletion, cell growth assay) PMID:15611161
- clr4 (histone lysine H3-K9 methyltransferase (Suv39) Clr4): clr4delta (deletion, cell growth assay) PMID:27738016
- coq5 (C-methytransferase): coq5delta (deletion, cell growth assay) PMID:30116786
- cqd1 (ABC1 kinase family protein): cqd1delta (deletion, cell growth assay) PMID:30116786
- ctf1 (cleavage and polyadenylation specificity factor complex subunit Ctf1): ctf1delta (deletion, cell growth assay) PMID:30116786
- cti1 (Cut3-interacting exosome subunit Cti1): cti1delta (deletion, cell growth assay) PMID:30116786
- cwf16 (splicing factor): cwf16delta (deletion, cell growth assay) PMID:30116786
- cwh43 (glycosylceramide biosynthesis protein): cwh43-G753R (amino_acid_mutation, Not assayed or wild type, microscopy) PMID:31201205
- dbp2 (DEAD-box ATP-dependent RNA helicase DBP2): dbp2delta (deletion, cell growth assay) PMID:30116786
- dcr1 (dicer): dcr1-5 (amino_acid_mutation, Not assayed or wild type, cell growth assay) PMID:27738016; dcr1delta (deletion, cell growth assay) PMID:27738016
- dep1 (Rpd3L histone deacetylase complex subunit, Sds3-like family protein Dep1): dep1delta (deletion, cell growth assay) PMID:30116786
- did2 (ESCRT III complex subunit Did2): did2delta (deletion, cell growth assay) PMID:30116786
- did4 (ESCRT-III subunit protein DID4): did4delta (deletion, cell growth assay) PMID:30116786
- elp4 (elongator complex subunit Elp4): elp4delta (deletion, cell growth assay) PMID:30116786
- exo2 (exonuclease II Exo2): exo2delta (deletion, cell growth assay) PMID:30116786
- fft3 (protein Fft3): fft3delta (deletion, cell growth assay) PMID:30116786
- fil1 (zf-GATA type transcription factor): fil1delta (deletion, cell growth assay) PMID:30116786
- gdh1 (NADP-specific glutamate dehydrogenase Gdh1): gdh1delta (deletion, cell growth assay) PMID:30116786
- gyp7 (GTPase-activating protein Gyp7): gyp7delta (deletion, cell growth assay) PMID:30116786
- hap2 (Ino80 complex subunit): hap2delta (deletion, cell growth assay) PMID:30116786
- iec1 (Ino80 complex subunit Iec1): iec1delta (deletion, cell growth assay) PMID:30116786
- igo1 (serine/threonine protein phosphatase inhibitor Igo1): igo1delta (deletion, cell growth assay) PMID:30116786
- ilv3 (dihydroxy-acid dehydratase): ilv3delta (deletion, cell growth assay) PMID:30116786
- ker1 (DNA-directed RNA polymerase I complex subunit Ker1): ker1delta (deletion, cell growth assay) PMID:30116786
- kin1 (MARK/PAR-1 kinase Kin1): kin1delta (deletion, cell growth assay) PMID:30116786
- lys12 (homoisocitrate dehydrogenase Lys12): lys12delta (deletion, cell growth assay) PMID:30116786
- maa1 (aspartate aminotransferase Maa1): maa1delta (deletion, cell growth assay) PMID:30116786
- med20 (mediator complex subunit Med20): med20delta (deletion, cell growth assay) PMID:30116786
- met6 (homoserine O-acetyltransferase Met6): met6delta (deletion, cell growth assay) PMID:30116786
- mhf1 (protein mhf1): mhf1delta (deletion, cell growth assay) PMID:30116786
- mrp17 (mitochondrial 37S ribosomal protein bS6m): mrp17-810 (amino_acid_mutation, Not assayed or wild type, cell growth assay) PMID:33823662
- mtd1 (methylenetetrahydrofolate reductase): mtd1delta (deletion, cell growth assay) PMID:30116786
- ndi1 (NADH dehydrogenase): ndi1delta (deletion, cell growth assay) PMID:30116786
- ned1 (lipin, phosphatidate phosphatase Ned1): ned1-264 (amino_acid_mutation, Not assayed or wild type, microscopy) PMID:30116786
- nem1 (Nem1-Spo7 phosphatase complex catalytic subunit Nem1): nem1delta (deletion, cell growth assay) PMID:30116786
- nem2 (protein phosphatase regulator Nem2): nem2delta (deletion, cell growth assay) PMID:30116786
- par1 (serine/threonine protein phosphatase PP2A regulatory subunit B-56 Par1): par1delta (deletion, cell growth assay) PMID:30116786
- pmp1 (dual-specificity MAP kinase phosphatase Pmp1): pmp1delta (deletion, cell growth assay) PMID:30116786
- pof15 (F-box protein): pof15delta (deletion, cell growth assay) PMID:30116786
- ppn1 (cleavage and polyadenylation specificity factor complex-associated protein): ppn1delta (deletion, cell growth assay) PMID:30116786
- ppr3 (PPR repeat-containing protein Ppr3): ppr3-506 (partial_amino_acid_deletion, Not assayed or wild type, cell growth assay) PMID:33823662; ppr3-664 (partial_amino_acid_deletion, Not assayed or wild type, cell growth assay) PMID:33823662
- rad21 (mitotic cohesin complex non-SMC subunit Rad21): rad21-45 (amino_acid_mutation, Not assayed or wild type, cell growth assay) PMID:11460168
- rdp1 (RNA-directed RNA polymerase (RDRC) Rdp1): rdp1delta (deletion, cell growth assay) PMID:27738016
- rex1 (3'-5'- exoribonuclease Rex1): rex1delta (deletion, cell growth assay) PMID:30116786
- rik1 (CLRC ubiquitin ligase complex WD repeat protein Rik1): rik1-T942K (amino_acid_mutation, Not assayed or wild type, cell growth assay) PMID:27738016; rik1-K812* (partial_amino_acid_deletion, Not assayed or wild type, cell growth assay) PMID:27738016; rik1delta (deletion, cell growth assay) PMID:27738016; 1 more
- rna14 (cleavage and polyadenylation specificity factor complex subunit Rna14): rna14-393 (amino_acid_mutation, Not assayed or wild type, cell growth assay) PMID:33823662
- rnc1 (RNA-binding protein Rnc1): rnc1delta (deletion, cell growth assay) PMID:30116786
- rpl1001 (60S ribosomal protein L10): rpl1001delta (deletion, cell growth assay) PMID:30116786
- rpl2002 (60S ribosomal protein eL20): rpl2002delta (deletion, cell growth assay) PMID:30116786
- rpl3201 (60S ribosomal protein L32): rpl3201delta (deletion, cell growth assay) PMID:30116786
- rpl3601 (60S ribosomal protein L36): rpl3601delta (deletion, cell growth assay) PMID:30116786
- rpp102 (ribosomal protein P1): rpp102delta (deletion, cell growth assay) PMID:30116786
- sbh1 (translocon beta subunit Sbh1): sbh1delta (deletion, cell growth assay) PMID:30116786
- sds23 (protein sds23): sds23delta (deletion, cell growth assay) PMID:30116786
- sgf11 (SAGA complex deubiquitinating submodule subunit Sgf11): sgf11delta (deletion, cell growth assay) PMID:30116786
- shf1 (histone H2B-K119 ubiquitin ligase complex (HULC) subunit Shf1): shf1delta (deletion, cell growth assay) PMID:30116786
- sod2 (manganese superoxide dismutase): sod2delta (deletion, cell growth assay) PMID:30116786
- spe1 (ornithine decarboxylase Spe1): spe1delta (deletion, cell growth assay) PMID:30116786
- SPOM_SPAC11D3.15 (ATP-hydrolizing 5-oxoprolinase): oxp1delta (deletion, cell growth assay) PMID:30116786
- SPOM_SPAC694.04C (uncharacterized protein): myg1delta (deletion, cell growth assay) PMID:30116786
- SPOM_SPAPJ691.02 (yippee-like protein): moh1delta (deletion, cell growth assay) PMID:30116786
- SPOM_SPBC365.16 (uncharacterized protein): SPBC365.16delta (deletion, cell growth assay) PMID:30116786
- SPOM_SPBC83.16C (uncharacterized protein): SPBC83.16cdelta (deletion, cell growth assay) PMID:30116786
- SPOM_SPBC83.19C (uncharacterized protein): SPBC83.19cdelta (deletion, cell growth assay) PMID:30116786
- sst6 (ESCRT I complex subunit Vps23): sst6delta (deletion, cell growth assay) PMID:30116786
- ssz1 (heat shock protein Ssz1): ssz1delta (deletion, cell growth assay) PMID:30116786
- swi6 (heterochromatin (HP1) family chromodomain protein Swi6): swi6delta (deletion, cell growth assay) PMID:27738016
- tfg3 (TFIID, TFIIF, Ino80, SWI/SNF, and NuA4 complex YEATS family subunit Tfg3): tfg3delta (deletion, cell growth assay) PMID:30116786
- tho5 (THOC5-like protein): tho5delta (deletion, cell growth assay) PMID:30116786
- tho7 (THO complex subunit Tho7): tho7delta (deletion, cell growth assay) PMID:30116786
- tif310 (translation initiation factor eIF3j (p35)): tif310delta (deletion, cell growth assay) PMID:30116786
- trp663 (TRP-like ion channel protein): trp663delta (deletion, cell growth assay) PMID:30116786
- trz2 (3'-tRNA-processing endonuclease Trz2): trz2-1 (amino_acid_mutation, Not assayed or wild type, cell growth assay) PMID:33823662
- vac7 (protein vac7): vac7delta (deletion, cell growth assay) PMID:30116786
- vht1 (plasma membrane vitamin H transmembrane transporter Vht1): vht1delta (deletion, cell growth assay) PMID:30116786
- vps20 (ESCRT-III subunit protein VPS20): vps20delta (deletion, cell growth assay) PMID:30116786
- vps26 (retromer complex arrestin related endocytic adaptor ubunit Vps26): vps26delta (deletion, cell growth assay) PMID:30116786
- vps3 (GTPase regulator Vps3): vps3delta (deletion, cell growth assay) PMID:30116786
- vps35 (retromer complex subunit Vps35): vps35delta (deletion, cell growth assay) PMID:30116786
- vrs2 (valine--tRNA (Val) ligase Vrs2/Vas2): vrs2-642 (partial_amino_acid_deletion, Not assayed or wild type, cell growth assay) PMID:33823662
- wbp4 (WW domain-binding protein 4): wbp4delta (deletion, cell growth assay) PMID:30116786
- ypa1 (type 2A protein phosphatase regulator): ypa1delta (deletion, cell growth assay) PMID:30116786
- zds1 (zds family phosphatase type A regulator Zds1): zds1delta (deletion, cell growth assay) PMID:30116786
